Pulmonary Fibrosis and/or Bone Marrow Failure Syndrome, Telomere-Related, 8
Rattus norvegicus, Rat Genome Database disease ontology annotations

An autosomal dominant disorder characterized by the onset of progressive pulmonary fibrosis in adulthood. Caused by heterozygous mutation in the POT1 gene on chromosome 7q31.

Identifier: DOID:9005799
Synonyms: PFBMFT8
Parent terms: is a Pulmonary Fibrosis and/or Bone Marrow Failure Syndrome, Telomere-Related
Evidence codes: ISO sequence orthology

Genes annotated directly (1):
- Pot1 (protection of telomeres 1): ISO from OMIM; ISO from ClinVar PMID:17576681
